# memory T cell proliferation

Organism: Rattus norvegicus
Source: Gene Ontology annotations
Aspect: biological process
Evidence codes: ISO sequence orthology

The expansion of a memory T cell population by cell division.

Genes annotated directly (1):
- Dock8 (dedicator of cytokinesis 8): acts upstream of or within, ISO

Identifier: GO:0061485
Parent terms: is a T cell proliferation
